Organism: Escherichia coli K-12
Source: Gene Ontology annotations
Aspect: biological process
Evidence codes: EXP inferred from experiment; IEA electronic annotation

Genes annotated directly (3):
- udp (uridine phosphorylase): involved in, IEA
- cpdB (2',3'-cyclic-nucleotide 2'-phosphodiesterase/3'-nucleotidase): involved in, IEA
- ushA (5'-nucleotidase/UDP-sugar hydrolase): acts upstream of or within, EXP PMID:17693717 | involved in, IEA

Further genes annotated to more specific terms (24):
gpp tpiA gpmM eno pfkA mazG gpmA fbaA pgk gapA ytjC mdh umpH pfkB pykF dgt mutT dut umpG pykA yjjG nudC glk pgi

GO term: nucleotide catabolic process
The chemical reactions and pathways resulting in the breakdown of nucleotides, any nucleoside that is esterified with (ortho)phosphate or an oligophosphate at any hydroxyl group on the glycose moiety; may be mono-, di- or triphosphate; this definition includes cyclic-nucleotides (nucleoside cyclic phosphates).
Identifier: GO:0009166
Synonyms: nucleotide breakdown; nucleotide catabolism; nucleotide degradation
Parent terms: is a nucleotide metabolic process; is a nucleoside phosphate catabolic process
Child terms with annotated genes: purine nucleotide catabolic process (20); pyrimidine nucleotide catabolic process (6); deoxyribonucleoside triphosphate catabolic process (4); ribonucleotide catabolic process (21); pyridine nucleotide catabolic process (16)
